Organism: Homo sapiens
Source: Harmonizome dataset GeneRIF Biological Term Annotations
Set type: biological term
Association: gene-biological term associations from literature-supported statements describing functions of genes
Measurement: association by literature curation

Genes (17):
CFTR, ADD1, KL, IL18, FHIT, PCBD1, TRPM6, VMA21, WNK1, SLC9B2, SLC2A9, C5AR2, LGR4, HNF1B, AVPR2, FXYD2, C5AR1

Gene list: convoluted
